# Signaling events mediated by Stem cell factor receptor (c-Kit)

Organism: Mus musculus
Source: NCI-Nature Pathway Interaction Database, Enrichment Map gene sets
Note: members projected from human orthologs

Genes (51):
- Pik3c2b (phosphatidylinositol-4-phosphate 3-kinase catalytic subunit type 2 beta)
- Gsk3b (glycogen synthase kinase 3 beta)
- Grb2 (growth factor receptor bound protein 2)
- Mapk3 (mitogen-activated protein kinase 3)
- Epo (erythropoietin)
- Pik3r1 (phosphoinositide-3-kinase regulatory subunit 1)
- Crebbp (CREB binding protein)
- Kitl (kit ligand)
- Tec (tec protein tyrosine kinase)
- Cbl (Cbl proto-oncogene)
- Fer (FER tyrosine kinase)
- Sh2b2 (SH2B adaptor protein 2)
- Kit (Kit proto-oncogene receptor tyrosine kinase)
- Map4k1 (mitogen-activated protein kinase kinase kinase kinase 1)
- Sos1 (SOS Ras/Rac guanine nucleotide exchange factor 1)
- Stat5a (signal transducer and activator of transcription 5A)
- Stap1 (signal transducing adaptor family member 1)
- Foxo3 (forkhead box O3)
- Ptpn6 (protein tyrosine phosphatase, non-receptor type 6)
- Akt1 (Akt serine/threonine kinase 1)
- Lyn (Lyn proto-oncogene, Src family tyrosine kinase)
- Stat3 (signal transducer and activator of transcription 3)
- Hras (Hras proto-oncogene, GTPase)
- Pik3ca (phosphatidylinositol-4,5-bisphosphate 3-kinase catalytic subunit alpha)
- Socs1 (suppressor of cytokine signaling 1)
- Crkl (Crk like proto-oncogene, adaptor protein)
- Bad (BCL2-associated agonist of cell death)
- Jak2 (Janus kinase 2)
- Spred1 (sprouty protein with EVH-1 domain 1, related sequence)
- Mapk8 (mitogen-activated protein kinase 8)
- Snai2 (snail family zinc finger 2)
- Dok1 (docking protein 1)
- Vav1 (vav guanine nucleotide exchange factor 1)
- Ptpro (protein tyrosine phosphatase receptor type O)
- Raf1 (Raf1 proto-oncogene, serine/threonine kinase)
- Pdpk1 (3-phosphoinositide dependent protein kinase 1)
- Pten (phosphatase and tensin homolog)
- Matk (megakaryocyte-associated tyrosine kinase)
- Grap2 (GRB2-related adaptor protein 2)
- Map2k2 (mitogen-activated protein kinase kinase 2)
- Bcl2 (B cell leukemia/lymphoma 2)
- Epor (erythropoietin receptor)
- Stat1 (signal transducer and activator of transcription 1)
- Spred2 (sprouty-related EVH1 domain containing 2)
- Ptpn11 (protein tyrosine phosphatase, non-receptor type 11)
- Gab1 (growth factor receptor bound protein 2-associated protein 1)
- Mitf (melanogenesis associated transcription factor)
- Sh2b3 (SH2B adaptor protein 3)
- Shc1 (src homology 2 domain-containing transforming protein C1)
- Grb10 (growth factor receptor bound protein 10)
- Map2k1 (mitogen-activated protein kinase kinase 1)
